CTCF
Drosophila melanogaster, ChIP-Atlas target genes

Method: ChIP-seq peaks within 5 kb of the transcription start site, averaged over public experiments; at most 1,000 genes are listed

Genes ranked by mean peak score (1000):
Cib2, CG1354, CARPB, unc-5, Abd-B, Tpst, CG46311, CG32633, snu, Sid, CG33346, shot, DJ-1alpha, Rubicon, CAH3, dco, Sox100B, CG32295, RapGAP1, ORY, Svil, Mef2, Spn, Tak1, CG42579,
Sox21a, N, CG43693, TfAP-2, sbr, Wnt4, CG12863, CG10481, CG31275, Ptpmeg2, CG3106, Ama, CG16721, Usp30, bcd, InR, CG34384, sgll, CG31473, CG2993, CG3358, Pde8, Aps, CG44439, CG14760,
CHES-1-like, CG15478, Pde1c, wgn, mRpS33, CG33120, CG31752, CG10600, Indy, CG31279, Fntb, CG14881, prage, CG43290, Adar, CycY, Ogdh, Cpr73D, CG12986, pkaap, crp, CG17329, nxf4, CG31496, CG33226,
CG30287, CG30286, CG30283, CG14974, CG10359, CG10357, stl, CycB, slbo, lace, RabGGTa, CkIIalpha-i3, CG13896, CG13895, Ubr1, nej, wcy, CG4955, CG4949, RpS21, CG3104, CG2991, CG4020, Tsp68C, Hml,
CG8757, CG8750, htk, CG12236, RpS28a, Mgat2, Axn, CG14762, shop, Dys, Prm, Fhos, CG13306, CG31191, Atpalpha, nAChRalpha6, Fkbp59, CG4537, CG34183, CG8306, CG5089, lectin-46Cb, CG1648, lectin-28C, CG14535,
nrv2, PDZ-GEF, CG43610, CG17376, TwdlE, siz, Gr89a, Decay, Cad89D, mthl14, E(bx), Fancm, for, SNF4Agamma, Sur-8, CG42824, CG42823, CG42798, CG34280, CG34279, Lasp, Dab, CG43954, CG9171, Ldh,
sp3, vir-1, Fam92, Trm1, CG5446, CG34260, CG15025, beat-IIIc, l(3)mbn, otp, fal, Gbs-76A, CG13192, CG14903, CG14891, CG31909, Toll-7, gol, eIF3d1, GILT3, GILT2, CG18754, CG16710, rtv, Lint-1,
Dlic, CG1688, LanB2, Npc2b, Wdr62, CG15615, CAH15, CG13689, mtSSB, CG6126, CG31287, Got1, Tlk, CG31663, CG15358, CG34268, ind, ush, Eaat2, zip, uzip, Pif1, Pgant4, CG31776, CG3527,
CG11436, CG3546, CG11444, CG43338, CG13280, CG43680, CG43679, CG43678, CG18581, CG13461, CG12310, sced, mRpL2, Ufd1, NaPi-III, FoxK, RpS11, CG8858, Eh, bor, asun, ham, CG10365, CG13962, stg,
SP1029, CG45544, CG13258, Dpit47, Adf1, nau, CG10232, scpr-B, scpr-A, Pop2, Grip163, CG6928, CG5214, CG17734, stc, CG15269, Rrp46, Irp-1B, CG6345, Asator, mdy, CG5890, CG5886, CG14545, CG13465,
BobA, RpL37-1, Spn28Da, CG7102, bark, CG31960, Gp150, CG6118, Act88F, Spn28Db, Myd88, NLaz, CG31659, CG17377, DNaseII, CG7794, CG7785, CG9344, CG9313, CG34115, CG15650, CG15649, HisRS, CG6470, Bx,
tbrd-1, TfIIA-S, Pli, CG12617, abd-A, Ggt-1, Syn2, Cpr100A, CG15545, CheB93b, CheB93a, CG7907, CG6481, atos, Ent2, Trmt6, CG10222, IFT52, COX5BL, COX5B, ftz-f1, CG14270, CG10804, CG10803, CG10802,
flr, raskol, Tsp, cpo, lectin-46Ca, CG34033, CG30001, Lk, CG42758, CG34039, ball, Lerp, IntS12, His2Av, Nhe3, CG11327, caps, CG12009, Usp47, DnaJ-1, SPARC, CG42268, Rim, cm, CG4593,
sloth2, sloth1, CG3032, CG43658, CG12853, Agps, Cyp12e1, Ktch, phyl, L, Bub1, Nin, Mp, glu, LSm7, ChLD3, BuGZ, scyl, Lap1, CG42354, Pax, Ca-beta, CG13293, Cpr76Ba, Cpr76Bc,
Cpr76Bb, Prx2, Rlip, CG5697, dnt, CG13086, gcm, Mtpalpha, CG31709, par-1, CG8818, CG8569, CG33632, Rala, CG13690, Vm32E, CG42495, mRpL14, Raf, E(Pc), CG33557, Dna2, Gycbeta100B, pdgy, eag,
CG9030, CG43980, Eglp2, RagA-B, CG11970, CAHbeta, Men, Loxl1, CG11334, CG11333, Lmpt, CG43332, mthl2, TM9SF3, Eaf6, ome, CG43121, Reg-2, CG13893, Or67c, RpLP1, Ptp61F, Pex3, Pdi, CG32147,
FucTA, Lsd-2, CG5568, CG18586, 312, Pez, Cpr, tzn, Spc105R, CG3698, RpLP2, TotX, pzg, ppl, CG12974, Cox17, Dbct, CG33178, CG33177, CG15027, mRpS18C, CG2218, CG15536, CG15535, CG15533,
Cdk4, CG10041, CG42740, CG2217, mtd, CG4293, Appl, Snp, CG10038, CG9018, ACXD, His3.3B, Glyp, CG4259, Sfp84E, Os-C, CD98hc, fh, Bap111, CG13501, Grl58a, CG3556, IM18, Eglp3, Eglp1,
CG43209, CG42560, CG42559, CG10332, Pdp1, SrpRbeta, CG6511, CG32022, Ufl1, CG1943, Rich, Ddx1, Csp, CG11523, shep, CG42353, RpS26, Nrt, Osi1, Sytalpha, Oli, CG6870, velo, CG1077, Smyd5,
Oga, Nelf-A, CG3337, CG7509, CG3638, CG11403, Cpr30B, CG17855, CG13113, SIFaR, galla-2, OXA1L, CG6409, Cpr67Fa1, CG13970, fl(2)d, CG6329, CG13339, bs, CG10949, CG10947, Arpc2, Rsbp15, Cog1, CG4860,
CG17404, CG12256, CG5504, retm, frj, CG34281, CG14327, CG14326, CG14324, Poc1, CG10171, TyrRII, Cpr67Fb, CG14323, Sesn, CG46429, Alg3, Prp31, Msh6, CG7011, CG6878, CSN3, CG13255, CG11456, lectin-37Db,
lectin-37Da, Lectin-galC1, CG15040, sm, PGRP-LA, CG14321, Fs, PK1-R, CG9920, CCHa1, Alp13, scb, dpr20, Zasp52, CG33465, mthl1, SNRPG, RpS19a, Rok, Obp99d, Obp99b, Dup99B, CG15506, RpL37-2, CG9876,
CG42703, cindr, CG18808, ppk7, ppk14, CG9500, pan, Chsy, jp, brwl, CG46468, Drp1, upd2, CG32264, waw, bbx, Septin1, CG42784, Mbs, Diap1, CG33128, CG31928, CG31926, Had2, dbe,
aru, PNUTS, rswl, Prp19, Lamtor2, CG30120, Ist1, Sbds, mIF2, east, Ppn, PIG-K, Sprn, CG5906, CG9988, CG10011, mus304, Polr3D, mRpL55, cdi, CG6040, ATPsynD, salr, Dll, CG13692,
CG11885, BBS8, mRNA-cap, CG32599, CG7341, CG32195, mud, sky, ebi, AP-2alpha, Son, Kap-alpha3, CG9399, CG9396, CG16790, RpS7, CecA2, CecA1, Anp, CecB, PGRP-LC, CtsL1, Tim17b1, CG42806, maca,
CG6142, RPA2, Mtp, Nthl1, RtcB, CG13085, Alp12, can, Or67d, CG43739, PheRS-m, CG9304, CG4390, CG17193, alpha-Man-IIb, mdlc, Pex7, Arr2, CG42851, Vha13, Nup58, CG6195, CG31220, SP555, CG14042,
CG12398, CCDC151, St4, CG18568, wdp, Sox102F, CG9593, su(w[a]), ver, nst, eIF2beta, Gcn5, Gug, CG31219, Spn75F, TfIIA-S-2, CG14631, Vsx2, dikar, CG42753, CG6983, CG43277, CG18367, Rgk3, ASPP,
CG9896, CG5819, out, Pcf11, Cyp6a23, Cyp6a22, Cyp6a17, CG7763, CG34054, CG30026, Galphao, CG12895, fz4, HnRNP-K, piwi, TTLL4A, CG12253, CG34435, CG34434, SP1173, CG2493, galectin, CG11374, cnn, Golgin97,
kug, Tom20, Gabat, CG7668, UQCR-6.4L, Chs2, CG34029, CG31036, CG15517, CG15515, psq, CG8945, CG4991, CG16700, Panx, CG9485, DCX-EMAP, CG13907, CG34458, CG34457, CG17450, GCS2alpha, Usp10, CG8728, CG34430,
CG30380, CG30379, CG34431, MED8, CG8929, Bicra, Dolk, Cyp318a1, Cyp311a1, rols, fax, Serinc, obst-E, Patj, CG43867, dlt, alpha-Spec, Cdc37, CG12020, l(1)G0320, elgi, RpS28b, Pka-C3, GXIVsPLA2, CG32700,
unk, VhaAC39-2, CG13829, RhoGEF64C, CG7514, CG18418, CG15876, chas, sgg, Hers, goe, CG8180, CG4822, Gr98d, Gr98c, Gr98b, CG32107, RSG7, Hgsnat, CG4041, CG10943, axo, bun, CG12075, Gmap,
CG7458, tou, CG31661, CG3713, CG14635, CG17032, Twdlalpha, pst, Sec63, CTCF, fiz, CG14406, CG12531, beat-IIIa, CG34106, CG31784, CG43066, tun, CG8249, CG14459, eya, CG34205, Rh5, Pms2, a,
CG11269, BBS4, Hacd1, CG34253, Nfs1, CG18787, CG30076, cGlr1, capu, Hk, Nepl16, CG34027, CG7573, asl, Sfp36F, CG5790, CG43362, CG14423, CG31076, CG31075, CG5897, Idh3a, CoRest, CG1632, CG9512,
ND-75, GluRS-m, CG3603, CG17959, RhoGAP100F, ZnT77C, ND-39, CG32425, CG18281, Unc-115a, Rift, FeCH, hwt, beta3GalTII, Gle1, Eglp4, tara, Spindly, IFT57, bin, tow, CG9777, Yip1d1, Vha68-1, mTor,
CG1090, Ntmt, peo, CG30010, prd, UGP, Pdxk, CG32040, Svip, TwdlC, Eo, CG9503, Gpdh1, tna, CG9044, pk, meso18E, chif, CG4455, Hyls1, sev, Dlg5, CG4970, CG14930, CG14929,
Nuak, CG3092, Spx, Rbcn-3A, CG5674, CG6330, lz, c11.1, Thor, Lime, Vps25, CG31823, CG31821, SLO2, l(2)34Fd, l(2)34Fc, Rab14, Pgant35A, CG43052, Den1, CG8490, CG34021, vnc, CG6674, CG42455,
Adgf-E, scrib, Ir67b, dpr6, temp, CG3091, CG3078, CG3071, Ugt303B2, Ugt303B1, CG14947, Naprt, Spn77Ba, CG44437, Spn77Bb, pyd, ect, CG15912, CG31099, CG31087, CG10559, CG10550, CG43796, CG34274, scramb1,
bbg, CG9164, wit, Faa, CG32259, stj, kl-5, ovo, CG32461, SCAP, CG14591, CG42814, CG42813, Unc-115b, CG7381, CG4597, Edg84A, Ccp84Ag, alpha-Man-Ia, CG30384, HmgD, HmgZ, gudu, CG5149, Paip2,
CG7091, Gss2, Gss1, CG1421, kairos, CG6106, bru2, sim, Acsx1R, Acsx2, Gbp2, CG43107, CG43103, p24-2, CG32939, CG18542, CG42680, CG34112, Nepl18, Nepl17, Acsx1L, Acsx3, Moca-cyp, Tie, CG11353,
Xrp1, nmdyn-D6, mRpS25, CG14414, CG9855, CG9853, CG14647, svp, VhaM9.7-d, Socs36E, CG5783, CG17681, CG15155, gcm2, Trx2, GlcAT-S, Tbce, osk, Jhbp1, Gip, CG14416, Gbp1, ec, CG12869, mnb
